Organism: Homo sapiens
Source: Harmonizome dataset GO Biological Process Annotations 2015
Set type: biological process

Genes (7):
TCF21, DMRT1, GATA4, SCX, NR0B1, SOX9, CTSV

Gene list: sertoli cell differentiation
The process in which a relatively unspecialized cell acquires specialized structural and/or functional features of a Sertoli cell. A Sertoli cell is a supporting cell projecting inward from the basement membrane of seminiferous tubules. (Gene Ontology, GO_0060008)
Link: http://amigo.geneontology.org/amigo/term/GO:0060008
